# chitobiosyldiphosphodolichol beta-mannosyltransferase activity

Organism: Dictyostelium discoideum
Source: Gene Ontology annotations
Aspect: molecular function
Evidence codes: IEA electronic annotation; ISS sequence or structural similarity

Catalysis of the reaction: an N,N'-diacetylchitobiosyl-diphospho-di-trans,poly-cis-dolichol + GDP-alpha-D-mannose = a beta-D-Man-(1->4)-beta-D-GlcNAc-(1->4)-alpha-D-GlcNAc-diphospho-di-trans,poly-cis-dolichol + GDP + H+.

Genes annotated directly (1):
- alg1 (hypothetical protein): enables, IEA; ISS

Identifier: GO:0004578
Parent terms: is a beta-1,4-mannosyltransferase activity; is a GlcNAc(2)-PP-Dol mannosyltransferase activity
